Gene set: Colon Adenoma
Species: Homo sapiens
Database: Harmonizome dataset DisGeNET Gene-Disease Associations
Link: https://www.disgenet.org/browser/0/1/0/C4551463
Set type: disease
Association: gene-disease associations curated from genetic association studies
Measurement: genetic association by data aggregation from genome-wide association and other genetic association studies

Genes (60):
ACTL6A AHCY ANXA5 BAG1 BCL2 CASP3 CCR7 CD44 COL11A2 CYP2C9 DKK1 ERBB4 F5 FBXW7 FERMT1 FFAR2 FGFBP1 FHIT FOXM1 FZD1 FZD5 GATA6 GSTP1 HPGDS IGF1
ING4 KLK6 KRT19 LGR6 LRPAP1 MACC1 MECOM MGAT5 MUC1 NME1 NOS2 NPM1 ODC1 OGG1 PARP1 PDE4B PDZK1IP1 PPARD PROX1 PTGS2 RUNX1 RXRA SMAD4 SPINT2 SULF1
SULF2 TGFB1 TGFBI TIMP3 TMPRSS11D TNF TP53 UGT1A6 VANGL1 VDR
